Organism: Homo sapiens
Source: miRecords validated targets

Validated targets (2):
- ABCG2 (ATP binding cassette subfamily G member 2 (JR blood group)): PMID 19270061
- CD44 (CD44 molecule (IN blood group)): PMID 18560585

microRNA: hsa-mir-328
